Organism: Danio rerio
Source: FishEnrichr library GO Biological Process 2018
Set type: genes annotated to a Gene Ontology biological process

Genes (22):
myom2b, mybpc1, mylka, myom1b, mybpha, obsl1a, alpk3a, obsl1b, rbfox1l, igfn1, nexn, mylkb, rbfox2, mybpc2a, hmcn2, ttn.2, myom3, mybpc2b, myom2a, myom1a, mybphb, mybpc3

Gene list: cardiac muscle fiber development (GO:0048739)
